Organism: Homo sapiens
Source: ChEA3 tissue library, adipose
Content: genes co-expressed with the factor in samples of this tissue

Co-expressed genes (300):
ESPNL CCDC140 VANGL1 HOXB6 XPNPEP1 RTL9 CDK15 CLTCL1 EEF1GP1 PRPH2 GUSBP5 FAM86GP RPP40 LARS2 ATP10A HSPA8P8 DNAI3 RPS3AP5 VAX2 EEF1A1P22 EEF1A1P26 POLR1E PDSS1 VPS37D RAP1GDS1
ADGRF3 RSPH9 BMPER NLE1 FERMT1 PRPS2 CCDC134 PKD2L1 ALDH1B1 TP53RK NCR3LG1 DDX49 NLGN4Y GRIK2 SLC2A6 HOXB9 FDXR RP11-278L15.6 THG1L MCTS2 HOXB8 DDB2 NUDT4B NUDT4P2 POLH
PCDHGA4 RPS19 RP11-613M10.8 STAR ABCF2 RP11-343H5.4 YARS2 KCNS2 ALDH3B2 WDR3 ATP5F1AP2 RP11-463D19.2 CCNG1 KLHL10 EIF4A1P4 DDX31 LRRN4CL UGT1A4 DEAF1 TP53I3 GCAT PCDHGA11 TLCD1 AL513412.1 CTD-3138B18.4
RRP9 ULBP3 EEF1A1P36 ZDHHC9 FAM86JP HSPA8P1 RPL12P8 ABCC11 MRPL30 PLA2G10 CITED1 PNPO PYCR3 EARS2 CCDC169-SOHLH2 HSPA8P9 MOCOS RP11-371A22.1 RP4-765C7.2 MRPS27 HSP90AB2P ZNF132 ASCC3 CLPB FNDC11
RP11-302I18.1 SEC23A GJD3 SUGCT BZW1P2 RP11-500M8.7 SNPH EEF1A1P9 RP11-261C10.8 EIF4BP3 KLHL18 RXRG AEN C1orf53 STK32C RPS3AP47 KCNK7 AP5S1 HACD1 APRT CTC-260F20.3 EEF1A1P28 SNX19P3 GPR39 SLC9A6
ADAMTS12 TRIM35 EVC SMG8 MTCO2P22 RPS4XP22 CCT3 QRICH2 KDM1A FARS2 RP11-771F20.1 TRIM32 FRMD8 RP11-557J10.3 PRSS50 AIMP2 SLC25A15 OLAH CENPL RPS18P12 CAPN5 IARS1 AC004556.1 HARBI1 SPATA31H1
NR1H3 COA7 AQP11 RPS3AP44 NAIF1 PINX1 PMS2P7 METAP1 PRELID1P1 RAC3 MRPS30 IL17RC UFSP1 NCAM2 HEATR6 HYAL3 TBCC ACY1 APOC1P1 TTI1 WASF1 STARD7 RP11-234B24.6 HPS6 NSFP1
C1QBP GLYCTK RP11-573D15.1 FASTKD5 HTATSF1P2 MRPS16 SNAP47 PPP1R14BP3 PCDHGA1 RADX FAM53A TMEFF1 RP11-598P20.3 ARMC6 RP11-108O10.8 TRPM1 RBMXL1 RP11-395P16.1 FOCAD TMX2P1 TTLL12 SHC1 BCAR3 GTF2H2B H3C4
INTS13 EEF1A1P19 FANCB EEF1A1P8 RP11-405L18.4 DDX28 MAPK12 IKBKE UBASH3B TBL2 BOLA2 GBE1 FAM151A DPY19L1 PARS2 MKRN2 AOC2 RPS2P32 ITIH1 POLR3B SPHK2 RPL32P29 RPUSD2 ENOX1 PRORP
NANP GRPEL1 LRRC41 NHLRC1 ZNF3 AFAP1 SHBG MIEF1 MED20 RP11-231P20.6 OGFOD1 ZNF485 CBX8 EIPR1 MTFP1 SLC1A1 TALDO1 DIABLO UROS RPS10-NUDT3 DUSP10 ASS1P9 ECE2 COX10 SLC25A22
GAS2L2 LDHAP4 PANK1 AFG3L2 FASTKD4 RP11-1012A1.4 AARS2 RPL10P3 NUDT19 RP11-889L3.4 JMJD4 RPL39P5 MARS2 SFXN1 TIMM22 LNP1 SNX29P1 AL109923.1 CCDC85B RP5-994D16.12 RPSAP54 YARS1 RP11-80H5.5 CTA-351J1.1 AP3B2
POPDC3 NHEJ1 RRAS2 VDAC1 FOXD2 FBXO10 RUVBL1 NECAP1 DOLK PRDX4 RP11-651P23.4 GRWD1 EEF1GP5 ERCC8 POLR1B CDH22 TWF2 RP11-170M17.2 ZNF837 AK4P1 NSDHL CCDC78 TAS1R3 ACSF2 XXYLT1

Transcription factor: PAX3 (paired box 3)
